D-336MG
Homo sapiens, Harmonizome dataset COSMIC Cell Line Gene Mutation Profiles

Set type: cell line
Association: gene-cell line associations by mutation of gene in cell line
Measurement: gene mutation by data aggregation

Genes (277):
ABCA1, ABCA8, ACACB, ACOT11, ACTA2, ADAMTS16, ADAMTS5, ADGRG4, ADGRV1, AGER, AHDC1, AHNAK, ALPK2, ALS2CL, ANKRD36C, ANKUB1, ANTXR1, APC, ARFGEF1, ARHGAP44, ARHGEF15, ATP2C2, ATP8B4, ATRN, AVIL,
BBX, BCLAF1, BHLHA15, BICD1, BRWD3, C8B, CACNA1E, CACNA2D1, CAPS, CAPS2, CCDC33, CCDC74B, CCDC78, CDH8, CELA3B, CEP152, CEP192, CEP295, CGNL1, CIMIP4, CKAP2, CMAHP, COG5, COL20A1, COL2A1,
COL4A3, CPED1, CRYGD, CSMD3, CYP27A1, CYP3A4, DCAF13, DDHD1, DDI1, DENND2A, DGAT2, DIS3L, DNAH5, DNM2, DOCK11, DOCK9, DRAP1, DYNC1H1, EFCAB3, EFCAB6, ELMO3, ELP2, ELP3, EMC4, EPB41L4A,
EPRS1, ERN2, FAT3, FAT4, FCMR, FCRL1, FCSK, FGD3, FLJ34521, FLT4, FRG2B, FRG2C, FRMD8, FTSJ3, FYB1, GABRA4, GABRG2, GALNT9, GBA1LP, GGT2P, GNAI2, GOLGA8F, GOSR1, GRAMD1B, GRAMD1C,
GUCY2D, HEATR1, HEPHL1, HIPK1, HLA-B, HLA-C, HLA-DOA, HLA-DRB1, IFITM10, IFT172, IGSF3, IL4R, INPP5A, INPP5D, INTS7, ITGA11, ITGAV, ITGB8, ITM2C, KIAA1671, KIF16B, KIF4A, KLF10, KLK8, KMT5B,
KRT76, KRTAP10-4, LARP1B, LCMT1, LDHD, LGALS9B, LGALS9C, LIAS, LONRF2, MAP3K11, MARF1, MC2R, MCM3, MCPH1, MFHAS1, MGRN1, MKNK2, MOCS2, MROH2B, MTR, MUC12, MUC21, MUC4, MUC5AC, MUC5B,
MYCBPAP, MYO15A, MYO5A, MYOF, NBEAL1, NCF4, NCOA1, NLRP8, NR1D2, NUP210L, NUP98, NWD1, OPN3, OR1A2, OR2AJ1, OR2C3, OR2L8, OR6M1, PANX2, PARD3, PCDHB15, PCLO, PELI1, PGBD5, PIEZO1,
PIKFYVE, PIWIL4, PKD1, PLA2G4D, PLA2R1, PLEK2, PLEKHF2, PLEKHG6, PLXNA1, POLR1F, POLR2B, PRICKLE1, PRPSAP2, PRR16, PRR23B, PRSS12, PSG9, PSME4, PTPRN, RAB17, RACGAP1, RASSF1, RB1, RGS4, RGS9,
RHOBTB3, RIPK4, RLN1, RMND5B, RNF148, RNF17, RPTN, RPTOR, RYR2, SAGE1, SCAND3, SCGB1D4, SEC14L5, SEMA3D, SEMA3E, SEMA4B, SERPINB2, SIDT2, SIGLEC12, SIN3B, SLC11A2, SLC20A1, SLC35B4, SLC40A1, SLC44A2,
SLC44A5, SLC5A8, SLCO1B3, SON, SPEF2, SSH2, SSR1, SSRP1, STAB2, STON1-GTF2A1L, SYCP1, TAS1R1, TAS2R60, TASOR, TBC1D9B, TBPL1, TCP10L2, TMCC3, TMED3, TMEM183A, TNC, TP53, TPK1, TRIML1, TRIP12,
TRPC1, TRPC6, TRPM2, TSPEAR, TSSK3, TTC13, TTN, UNC13B, UTP3, VCAM1, VEZT, VPS13B, VWF, WDR7, WWP1, YEATS2, YJU2, YTHDF1, ZC3H13, ZDHHC11B, ZFPL1, ZNF281, ZNF454, ZNF473, ZNF556,
ZNF772, ZNF804A
